# response to caffeine (GO:0031000)

Organism: Homo sapiens
Source: miEAA, GO Annotations indirect mature

microRNAs (4):
- hsa-let-7c-5p
- hsa-miR-17-5p
- hsa-miR-25-3p
- hsa-miR-335-5p
